RAX2 (Saccharomyces cerevisiae): relations recorded in curated interaction databases

RAX2 interacts with CCR4 (BioGRID) [PMID 29158339]; NAB2 (BioGRID) [PMID 19840948]; SSA1 (IntAct/BioGRID) [PMID 19536198, 22940862]; SSA2 (BioGRID) [PMID 22940862]; UBA1 (IntAct/BioGRID) [PMID 16554755].